SPMIP9 (Homo sapiens): relations recorded in curated interaction databases

SPMIP9 interacts with ANAPC11 (IntAct/BioGRID) [PMID 32296183]; APP (BioGRID) [PMID 21832049]; ATXN1L (IntAct/BioGRID) [PMID 32296183]; BRCA1 (BioGRID) [PMID 14654789]; BSCL2 (IntAct/BioGRID) [PMID 32296183]; CAMK2A (IntAct/BioGRID) [PMID 32296183]; CTRC (IntAct/BioGRID) [PMID 32296183]; CYSRT1 (IntAct/BioGRID) [PMID 32296183]; DAZAP2 (IntAct/BioGRID) [PMID 25416956, 31515488, 32296183]; FAM136A (BioGRID) [PMID 33961781]; FOXD2 (IntAct/BioGRID) [PMID 32296183]; HOXC9 (IntAct/BioGRID) [PMID 32296183]; IFT22 (BioGRID) [PMID 33961781]; KCTD9 (IntAct/BioGRID) [PMID 32296183]; KLHDC7B (IntAct/BioGRID) [PMID 32296183]; KPNA3 (IntAct/BioGRID) [PMID 25416956]; KRTAP12-2 (IntAct/BioGRID) [PMID 32296183]; KRTAP12-4 (IntAct/BioGRID) [PMID 32296183]; KRTAP13-2 (IntAct/BioGRID) [PMID 32296183]; KRTAP19-5 (IntAct/BioGRID) [PMID 32296183]; KRTAP19-7 (IntAct/BioGRID) [PMID 32296183]; KRTAP23-1 (IntAct/BioGRID) [PMID 32296183]; KRTAP26-1 (IntAct/BioGRID) [PMID 32296183]; KRTAP3-1 (IntAct/BioGRID) [PMID 32296183]; KRTAP6-2 (IntAct/BioGRID) [PMID 32296183].
SPMIP9 interacts with MAGEA11 (IntAct/BioGRID/HPRD) [PMID 16189514]; OTX1 (IntAct/BioGRID) [PMID 32296183]; PCBP4 (BioGRID) [PMID 33961781]; PITX2 (IntAct/BioGRID) [PMID 32296183]; PLAC8 (BioGRID) [PMID 32296183]; PRR30 (IntAct/BioGRID) [PMID 32296183]; RBFOX1 (IntAct/BioGRID) [PMID 32296183]; RBFOX2 (IntAct/BioGRID) [PMID 32296183]; RBPMS (IntAct/BioGRID/HPRD) [PMID 16189514, 25416956, 32296183]; RBPMS2 (IntAct/BioGRID) [PMID 32296183]; RNF44 (IntAct/BioGRID) [PMID 32296183]; SOX14 (IntAct/BioGRID) [PMID 32296183]; STMN3 (BioGRID) [PMID 33961781]; TFAP2D (IntAct/BioGRID) [PMID 32296183]; TFG (IntAct/BioGRID) [PMID 32296183]; TLE5 (IntAct/BioGRID) [PMID 32296183]; TLX3 (IntAct/BioGRID) [PMID 32296183]; TRAT1 (BioGRID) [PMID 33961781]; TRIP13 (IntAct/BioGRID/HPRD) [PMID 16189514, 25416956, 32296183]; UBAP2 (IntAct/BioGRID) [PMID 32296183]; VAC14 (IntAct/BioGRID) [PMID 32296183]; VGLL3 (IntAct/BioGRID) [PMID 32296183]; WWOX (IntAct/BioGRID) [PMID 32296183]; ZBTB32 (IntAct/BioGRID) [PMID 32296183]; ZC3H10 (IntAct/BioGRID) [PMID 32296183].